GO term: cranial suture morphogenesis
Species: Mus musculus
Database: Gene Ontology annotations
Description: The process in which any suture between cranial bones is generated and organized.
Identifier: GO:0060363
Parent terms: is a craniofacial suture morphogenesis
Child terms with annotated genes: frontal suture morphogenesis (3); coronal suture morphogenesis (1); lambdoid suture morphogenesis (1); sagittal suture morphogenesis (1)
Aspect: biological process
Evidence codes: IDA direct assay; IGI genetic interaction; IMP mutant phenotype

Genes annotated directly (5):
- Bmp4 (bone morphogenetic protein 4): acts upstream of or within, IDA PMID:9477322
- Fgf4 (fibroblast growth factor 4): acts upstream of or within, IDA PMID:9477322
- Insig1 (insulin induced gene 1): acts upstream of or within, IGI with Insig2 PMID:16955138
- Insig2 (insulin induced gene 2): acts upstream of or within, IGI with Insig1 PMID:16955138
- Twist1 (twist basic helix-loop-helix transcription factor 1): acts upstream of or within, IMP PMID:12221714; IMP PMID:15030764 | involved in, IMP PMID:16502419

Further genes annotated to more specific terms (4):
- Fgfr2 (fibroblast growth factor receptor 2)
- Gli3 (GLI-Kruppel family member GLI3)
- Msx2 (msh homeobox 2)
- Tgfb1 (transforming growth factor, beta 1)
